# TG(20:3(5Z,8Z,11Z)/22:4(7Z,10Z,13Z,16Z)/18:4(6Z,9Z,12Z,15Z))

Organism: Homo sapiens
Source: Harmonizome dataset HMDB Metabolites of Enzymes
Set type: metabolite
Association: protein-metabolite associations by manual literature curation
Measurement: association by literature curation

Genes (34):
- APOA1 (apolipoprotein A1)
- APOA4 (apolipoprotein A4)
- APOA5 (apolipoprotein A5)
- APOB (apolipoprotein B)
- APOC3 (apolipoprotein C3)
- APOE (apolipoprotein E)
- CD36 (CD36 molecule (CD36 blood group))
- CEL (carboxyl ester lipase)
- CES1 (carboxylesterase 1)
- CETP (cholesteryl ester transfer protein)
- CPT1A (carnitine palmitoyltransferase 1A)
- CPT1B (carnitine palmitoyltransferase 1B)
- CPT2 (carnitine palmitoyltransferase 2)
- DGAT1 (diacylglycerol O-acyltransferase 1)
- DGAT2 (diacylglycerol O-acyltransferase 2)
- LIPA (lipase A, lysosomal acid type)
- LIPC (lipase C, hepatic type)
- LIPE (lipase E, hormone sensitive type)
- LIPF (lipase F, gastric type)
- LIPG (lipase G, endothelial type)
- LPL (lipoprotein lipase)
- MGLL (monoglyceride lipase)
- MOGAT1 (monoacylglycerol O-acyltransferase 1)
- MOGAT2 (monoacylglycerol O-acyltransferase 2)
- MOGAT3 (monoacylglycerol O-acyltransferase 3)
- MTTP (microsomal triglyceride transfer protein)
- P4HB (prolyl 4-hydroxylase subunit beta)
- PLB1 (phospholipase B1)
- PNLIP (pancreatic lipase)
- PNLIPRP1 (pancreatic lipase related protein 1)
- PNLIPRP2 (pancreatic lipase related protein 2 (gene/pseudogene))
- PNPLA3 (patatin like domain 3, 1-acylglycerol-3-phosphate O-acyltransferase)
- PNPLA4 (patatin like domain 4, phospholipase and triacylglycerol lipase)
- SLC27A1 (solute carrier family 27 member 1)

Link: http://www.hmdb.ca/metabolites/HMDB51259
